BENZOQUINONE
Homo sapiens, Probes & Drugs

Targets (22):
- ACHE (acetylcholinesterase (Yt blood group)): biochemical pActivity 6.02
- ALDH1A1 (aldehyde dehydrogenase 1 family member A1): biochemical pActivity 4.4
- APEX1 (apurinic/apyrimidinic endodeoxyribonuclease 1): biochemical pActivity 5.0
- APOBEC3G (apolipoprotein B mRNA editing enzyme catalytic subunit 3G): biochemical pActivity 4.44
- BCHE (butyrylcholinesterase): biochemical pActivity 5.69
- BLM (BLM RecQ like helicase): biochemical pActivity 8.8
- BOTA: covalent
- CASP1 (caspase 1): biochemical pActivity 5.52
- DHODH (dihydroorotate dehydrogenase (quinone)): biochemical pActivity 4.47
- HSD17B10 (hydroxysteroid 17-beta dehydrogenase 10): biochemical pActivity 5.0
- MAOA (monoamine oxidase A): covalent; biochemical pActivity 5.17
- MAOB (monoamine oxidase B): biochemical pActivity 4.84
- MAPK1 (mitogen-activated protein kinase 1): biochemical pActivity 4.6
- MDM2 (MDM2 proto-oncogene): biochemical pActivity 4.86
- NFSA: substrate, inhibitor; covalent
- PHKA2 (phosphorylase kinase regulatory subunit alpha 2): biochemical pActivity 4.6
- POLB (DNA polymerase beta): biochemical pActivity 4.5
- RECQL (RecQ like helicase): biochemical pActivity 4.4
- RORC (RAR related orphan receptor C): biochemical pActivity 4.95
- TDP1 (tyrosyl-DNA phosphodiesterase 1): biochemical pActivity 4.75
- TRPA1 (transient receptor potential cation channel subfamily A member 1): activator; biochemical pActivity 6.4
- UREC: inhibitor; covalent
